Organism: Bos taurus
Source: Gene Ontology annotations
Aspect: molecular function
Evidence codes: IBA biological aspect of ancestor; IEA electronic annotation

Genes annotated directly (3):
- SLC12A1 (solute carrier family 12 member 1): enables, IBA
- SLC12A2 (solute carrier family 12 member 2): enables, IBA; IEA
- SLC12A3 (solute carrier family 12 member 3): enables, IBA

GO term: sodium:potassium:chloride symporter activity
Enables the transfer of a solute or solutes from one side of a membrane to the other according to the reaction: Na+(out) + K+(out) + Cl-(out) = Na+(in) + K+(in) + Cl-(in).
Identifier: GO:0008511
Synonyms: sodium/potassium/chloride symporter activity
Parent terms: is a potassium:sodium symporter activity; is a sodium:chloride symporter activity; is a potassium:chloride symporter activity
